# WP_FOXP3_IN_COVID_19

Organism: Homo sapiens
Source: MSigDB 2026.2.Hs, WikiPathways

FOXP3 in COVID 19

Members (15):
- CD28 (CD28 molecule)
- CD80 (CD80 molecule)
- CD86 (CD86 molecule)
- FOXP3 (forkhead box P3)
- IL2 (interleukin 2)
- IL2RA (interleukin 2 receptor subunit alpha)
- IL2RB (interleukin 2 receptor subunit beta)
- IL2RG (interleukin 2 receptor subunit gamma)
- IL6 (interleukin 6)
- IL6R (interleukin 6 receptor)
- IL6ST (interleukin 6 cytokine family signal transducer)
- IL7R (interleukin 7 receptor)
- STAT3 (signal transducer and activator of transcription 3)
- STAT5A (signal transducer and activator of transcription 5A)
- STAT5B (signal transducer and activator of transcription 5B)

Exact source: WP5063
